spinal cord mixed spinal nerve
Mus musculus, Alliance of Genome Resources curated wild-type expression

Identifier: EMAPA:36719
Parent terms: part of segmental spinal nerve
Aspect: anatomical structure

Genes expressed here (2):
- Col28a1 (collagen, type XXVIII, alpha 1): (TS28, immunohistochemistry) PMID:20830809
- Nefh (neurofilament, heavy polypeptide): (TS28, immunohistochemistry) PMID:20830809
